Organism: Rattus norvegicus
Source: miEAA, miRWalk Pathways mature

microRNAs (5):
rno-miR-290 rno-miR-29b-3p rno-miR-384-5p rno-miR-133a-3p rno-miR-124-3p

microRNA set: P00034 Integrin signalling pathway
